# METTL21A

Organism: Homo sapiens
Source: miEAA, miRTarBase mature

microRNAs (59):
- hsa-miR-4796-3p
- hsa-miR-4690-3p
- hsa-miR-6769a-3p
- hsa-miR-6835-3p
- hsa-miR-330-3p
- hsa-miR-520h
- hsa-miR-1234-3p
- hsa-miR-6858-5p
- hsa-miR-6756-3p
- hsa-miR-6887-3p
- hsa-miR-1470
- hsa-miR-4784
- hsa-miR-5685
- hsa-miR-660-3p
- hsa-miR-3127-3p
- hsa-miR-4646-3p
- hsa-miR-1225-3p
- hsa-miR-4654
- hsa-miR-6746-3p
- hsa-miR-6769b-5p
- hsa-miR-150-5p
- hsa-miR-345-5p
- hsa-miR-520g-3p
- hsa-miR-4707-3p
- hsa-miR-4769-5p
- hsa-miR-6791-3p
- hsa-miR-7107-5p
- hsa-miR-186-5p
- hsa-miR-6829-3p
- hsa-miR-6869-5p
- hsa-miR-548c-3p
- hsa-miR-6769a-5p
- hsa-miR-6078
- hsa-miR-4689
- hsa-miR-1302
- hsa-miR-6776-3p
- hsa-miR-3120-3p
- hsa-miR-1180-3p
- hsa-miR-6504-3p
- hsa-miR-4438
- hsa-miR-4772-3p
- hsa-miR-4298
- hsa-miR-544b
- hsa-miR-6730-3p
- hsa-miR-541-3p
- hsa-miR-3150b-3p
- hsa-miR-654-5p
- hsa-miR-6831-3p
- hsa-miR-639
- hsa-miR-6720-3p
- hsa-miR-1306-5p
- hsa-miR-7151-3p
- hsa-miR-5089-5p
- hsa-miR-7977
- hsa-miR-3908
- hsa-miR-4324
- hsa-miR-1200
- hsa-miR-3943
- hsa-miR-4749-3p
